# TYRPHOSTIN 51

Organism: Homo sapiens
Source: Probes & Drugs

Targets (26):
- ALDH1A1 (aldehyde dehydrogenase 1 family member A1): biochemical pActivity 4.6
- ALOX12 (arachidonate 12-lipoxygenase, 12S type): biochemical pActivity 4.85
- ALOX15 (arachidonate 15-lipoxygenase): biochemical pActivity 4.9
- APEX1 (apurinic/apyrimidinic endodeoxyribonuclease 1): biochemical pActivity 4.4
- BLM (BLM RecQ like helicase): biochemical pActivity 5.8
- CHRM1 (cholinergic receptor muscarinic 1): biochemical pActivity 5.15
- CYP1A2 (cytochrome P450 family 1 subfamily A member 2): biochemical pActivity 4.8
- CYP2C9 (cytochrome P450 family 2 subfamily C member 9): biochemical pActivity 4.5
- CYP2D6 (cytochrome P450 family 2 subfamily D member 6 (gene/pseudogene)): biochemical pActivity 4.5
- CYP3A4 (cytochrome P450 family 3 subfamily A member 4): biochemical pActivity 4.6
- FBXO3 (F-box protein 3): biochemical pActivity 4.8
- FTL (ferritin light chain): biochemical pActivity 5.3
- HIF1A (hypoxia inducible factor 1 subunit alpha): biochemical pActivity 5.1
- HPGD (15-hydroxyprostaglandin dehydrogenase): biochemical pActivity 4.65
- HSD17B10 (hydroxysteroid 17-beta dehydrogenase 10): biochemical pActivity 5.6
- KDM4E (lysine demethylase 4E): biochemical pActivity 5.55
- KMT2A (lysine methyltransferase 2A): biochemical pActivity 4.65
- MAPK1 (mitogen-activated protein kinase 1): biochemical pActivity 4.6
- MAPT (microtubule associated protein tau): biochemical pActivity 5.05
- MEN1 (menin 1): biochemical pActivity 4.65
- NPSR1 (neuropeptide S receptor 1): biochemical pActivity 4.9
- PHKA2 (phosphorylase kinase regulatory subunit alpha 2): biochemical pActivity 4.8
- PMP22 (peripheral myelin protein 22): biochemical pActivity 4.17
- POLB (DNA polymerase beta): biochemical pActivity 4.95
- RECQL (RecQ like helicase): biochemical pActivity 4.4
- TP53 (tumor protein p53): biochemical pActivity 4.5
